Organism: Mus musculus
Source: MSigDB 2026.2.Mm, Mammalian Phenotype Ontology

Members (43):
Adamts17, Adamtsl2, Col2a1, Creb3l2, Csgalnact1, Dym, Egr2, Evc, Evc2, Fgfr2, Fgfr3, Flnb, Fosl2, Ghr, Ift80, Igf1, Ihh, Intu, Itga10, Kdm6b, Kl, Lgals3, Mex3c, Mgp, Nlrp3,
Nppc, Npr2, Papss2, Pkd1, Prkar1a, Prkcd, Prrx1, Ror2, Sik3, Slc10a7, Smpd3, Snap25, Spred2, Ten1, Thra, Tnni2, Twsg1, Xylt1

Gene set: MP_DECREASED_WIDTH_OF_HYPERTROPHIC_CHONDROCYTE_ZONE
decreased width of cartilage cell matrix layer
Exact source: MP:0003409
